negative regulation of cell-cell adhesion
Macaca mulatta, Gene Ontology annotations

Any process that stops, prevents or reduces the rate or extent of cell adhesion to another cell.

Identifier: GO:0022408
Synonyms: down regulation of cell-cell adhesion; down-regulation of cell-cell adhesion; downregulation of cell-cell adhesion
Parent terms: is a negative regulation of cell adhesion; is a regulation of cell-cell adhesion
Regulates: negatively regulates cell-cell adhesion
Child terms with annotated genes: negative regulation of cell-cell adhesion mediated by integrin (2); negative regulation of homotypic cell-cell adhesion (10); negative regulation of heterotypic cell-cell adhesion (8); negative regulation of calcium-independent cell-cell adhesion (1); delamination (5); negative regulation of leukocyte cell-cell adhesion (91); negative regulation of cell-cell adhesion mediated by cadherin (8)
Aspect: biological process
Evidence codes: IBA biological aspect of ancestor; IEA electronic annotation; ISS sequence or structural similarity

Genes annotated directly (2):
- TGFB1 (transforming growth factor beta 1): involved in, ISS
- PODXL (podocalyxin like): involved in, IBA

Genes annotated directly: involved in, IEA (8):
- B4GALNT2 (beta-1,4-N-acetyl-galactosaminyltransferase 2)
- BMP2 (bone morphogenetic protein 2)
- BMP4 (bone morphogenetic protein 4)
- CDH1 (cadherin 1)
- GTPBP4 (GTP binding protein 4)
- JAG1 (jagged canonical Notch ligand 1)
- NF2 (NF2, moesin-ezrin-radixin like (MERLIN) tumor suppressor)
- WNT1 (Wnt family member 1)

Further genes annotated to more specific terms (119):
- A0A1D5QGH4
- A0A5F8AGB5
- ABCA12 (ATP binding cassette subfamily A member 12)
- ADAMTS18 (ADAM metallopeptidase with thrombospondin type 1 motif 18)
- ADIPOQ (adiponectin, C1Q and collagen domain containing)
- ADTRP (androgen dependent TFPI regulating protein)
- AKNA (AT-hook transcription factor)
- AKT1 (AKT serine/threonine kinase 1)
- ALOX12 (arachidonate 12-lipoxygenase, 12S type)
- ANXA1 (annexin A1)
- APOA1 (apolipoprotein A1)
- ARG1 (arginase 1)
- ARG2 (arginase 2)
- ASCL2 (achaete-scute family bHLH transcription factor 2)
- BMP6 (bone morphogenetic protein 6)
- BTLA (B and T lymphocyte associated)
- C1QTNF1 (C1q and TNF related 1)
- CBFB (core-binding factor subunit beta)
- CBL (Cbl proto-oncogene)
- CBLB (Cbl proto-oncogene B)
- CCL21 (C-C motif chemokine ligand 21)
- CCL28 (C-C motif chemokine ligand 28)
- CD274 (CD274 molecule)
- CD300A (CD300a molecule)
- CD69 (CD69 molecule)
- CD9 (CD9 molecule)
- CDSN (corneodesmosin)
- CEBPB (CCAAT enhancer binding protein beta)
- CRTAM (cytotoxic and regulatory T cell molecule)
- CSK (C-terminal Src kinase)
- CTLA4 (cytotoxic T-lymphocyte associated protein 4)
- CTSG (cathepsin G)
- DAPL1 (death associated protein like 1)
- DLG5 (discs large MAGUK scaffold protein 5)
- drb1
- EMCN (endomucin)
- EPCAM (epithelial cell adhesion molecule)
- FGL1 (fibrinogen like 1)
- FOXJ1 (forkhead box J1)
- FOXP3 (forkhead box P3)
- FYN (FYN proto-oncogene, Src family tyrosine kinase)
- GLI3 (GLI family zinc finger 3)
- GLMN (glomulin, FKBP associated protein)
- GPNMB (glycoprotein nmb)
- HAVCR2 (hepatitis A virus cellular receptor 2)
- HFE (homeostatic iron regulator)
- IFNB1 (interferon beta 1)
- IFNL1 (interferon lambda 1)
- IHH (Indian hedgehog signaling molecule)
- IL10 (interleukin 10)
- IL1RN (interleukin 1 receptor antagonist)
- IL2 (interleukin 2)
- IL4I1 (interleukin 4 induced 1)
- ILDR2 (immunoglobulin like domain containing receptor 2)
- IRF1 (interferon regulatory factor 1)
- KLF4 (KLF transcription factor 4)
- LAG3 (lymphocyte activating 3)
- LAPTM5 (lysosomal protein transmembrane 5)
- LAX1 (lymphocyte transmembrane adaptor 1)
- LGALS3 (galectin 3)
- LILRB1 (leukocyte immunoglobulin like receptor B1)
- LOC100427967 (galectin-9)
- LOC106993942 (galectin-9B)
- LOXL3 (lysyl oxidase like 3)
- MAD2L2 (mitotic arrest deficient 2 like 2)
- MAMU-E (major histocompatibility complex, class I, E)
- MAPK7 (mitogen-activated protein kinase 7)
- MDK (midkine)
- MIA3 (MIA SH3 domain ER export factor 3)
- MPIG6B (megakaryocyte and platelet inhibitory receptor G6b)
- MYADM (myeloid associated differentiation marker)
- NOTCH1 (notch receptor 1)
- NOTCH4 (notch receptor 4)
- PAG1 (phosphoprotein membrane anchor with glycosphingolipid microdomains 1)
- PDCD1 (programmed cell death 1)
- PDCD1LG2 (programmed cell death 1 ligand 2)
- PLA2G2A (phospholipase A2 group IIA)
- PLA2G2D (phospholipase A2 group IID)
- PLA2G2F (phospholipase A2 group IIF)
- PLA2G5 (phospholipase A2 group V)
- PPARA (peroxisome proliferator activated receptor alpha)
- PRKAR1A (protein kinase cAMP-dependent type I regulatory subunit alpha)
- PRKCD (protein kinase C delta)
- PRKG1 (protein kinase cGMP-dependent 1)
- PRNP (prion protein)
- PTPN11 (protein tyrosine phosphatase non-receptor type 11)
- PTPN22 (protein tyrosine phosphatase non-receptor type 22)
- RC3H1 (ring finger and CCCH-type domains 1)
- RC3H2 (ring finger and CCCH-type domains 2)
- RGCC (regulator of cell cycle)
- RUNX3 (RUNX family transcription factor 3)
- SDC4 (syndecan 4)
- SERPINE2 (serpin family E member 2)
- SH2B3 (SH2B adaptor protein 3)
- SMAD7 (SMAD family member 7)
- SOCS1 (suppressor of cytokine signaling 1)
- SOCS5 (suppressor of cytokine signaling 5)
- SPI1 (Spi-1 proto-oncogene)
- STAT5A (signal transducer and activator of transcription 5A)
- SWAP70 (switching B cell complex subunit SWAP70)
- TARM1 (T cell-interacting, activating receptor on myeloid cells 1)
- TBX21 (T-box transcription factor 21)
- TIGIT (T cell immunoreceptor with Ig and ITIM domains)
- TIPE2 (TNF alpha induced protein 8 like 2)
- TMEM131L (transmembrane 131 like)
- TMX1 (thioredoxin related transmembrane protein 1)
- TNFRSF14 (TNF receptor superfamily member 14)
- TNFRSF21 (TNF receptor superfamily member 21)
- TRPV4 (transient receptor potential cation channel subfamily V member 4)
- TWSG1 (twisted gastrulation BMP signaling modulator 1)
- UFL1 (UFM1 specific ligase 1)
- VEGFA (vascular endothelial growth factor A)
- VSIG4 (V-set and immunoglobulin domain containing 4)
- VSIR (V-set immunoregulatory receptor)
- VTCN1 (V-set domain containing T cell activation inhibitor 1)
- WNK1 (WNK lysine deficient protein kinase 1)
- ZBTB7B (zinc finger and BTB domain containing 7B)
- ZC3H12A (zinc finger CCCH-type containing 12A)
- ZC3H8 (zinc finger CCCH-type containing 8)
